abnormal heterochromatin organization during G0
Schizosaccharomyces pombe, PomBase single-locus phenotype annotations

A cellular process phenotype in which any process of heterochromatin organization is abnormal during G0 phase. Heterochromatin organization results in the specification, formation or maintenance of the physical structure of eukaryotic heterochromatin, a compact and highly condensed form of chromatin.

Identifier: FYPO:0007471
Synonyms: abnormal heterochromatin organisation during G0; abnormal heterochromatin organization during cell quiescence; abnormal heterochromatin organization during quiescence
Parent terms: is a abnormal chromatin organization during G0

Genes whose perturbation gives this phenotype (1):
- leo1 (RNA polymerase II-associated Paf1 complex protein Leo1): leo1delta (deletion, Flow cytometry data) PMID:31315658
